Organism: Homo sapiens
Source: Orphanet rare diseases and associated genes

Associated genes (1):
- PPP2R5D (protein phosphatase 2 regulatory subunit B'delta): disease-causing germline mutation(s), PMID:26168268

Disease: Houge-Janssens syndrome type 1
A rare, syndromic intellectual disability characterized by hypotonia, global developmental delay, limited or absent speech, intellectual disability, macrocephaly, mild dysmorphic features, seizures and autism spectrum disorder. Associated ophthalmologic, heart, skeletal and central nervous system anomalies have been reported.
Identifier: ORPHA:457279
Parent terms: is a Houge-Janssens syndrome; is a Multiple congenital anomalies/dysmorphic syndrome-intellectual disability
